Gene list: TG(16:0/20:2n6/24:1(15Z))
Species: Homo sapiens
Database: Harmonizome dataset HMDB Metabolites of Enzymes
Link: http://www.hmdb.ca/metabolites/HMDB44317
Set type: metabolite
Association: protein-metabolite associations by manual literature curation
Measurement: association by literature curation

Genes (34):
- MOGAT3 (monoacylglycerol O-acyltransferase 3)
- APOA4 (apolipoprotein A4)
- PNLIPRP2 (pancreatic lipase related protein 2 (gene/pseudogene))
- APOE (apolipoprotein E)
- CPT2 (carnitine palmitoyltransferase 2)
- DGAT2 (diacylglycerol O-acyltransferase 2)
- LIPE (lipase E, hormone sensitive type)
- LIPC (lipase C, hepatic type)
- CD36 (CD36 molecule (CD36 blood group))
- APOA1 (apolipoprotein A1)
- CPT1A (carnitine palmitoyltransferase 1A)
- PLB1 (phospholipase B1)
- SLC27A1 (solute carrier family 27 member 1)
- DGAT1 (diacylglycerol O-acyltransferase 1)
- MOGAT1 (monoacylglycerol O-acyltransferase 1)
- CES1 (carboxylesterase 1)
- LIPF (lipase F, gastric type)
- PNLIPRP1 (pancreatic lipase related protein 1)
- MGLL (monoglyceride lipase)
- APOA5 (apolipoprotein A5)
- APOC3 (apolipoprotein C3)
- CEL (carboxyl ester lipase)
- MTTP (microsomal triglyceride transfer protein)
- P4HB (prolyl 4-hydroxylase subunit beta)
- CPT1B (carnitine palmitoyltransferase 1B)
- MOGAT2 (monoacylglycerol O-acyltransferase 2)
- PNPLA3 (patatin like domain 3, 1-acylglycerol-3-phosphate O-acyltransferase)
- LIPG (lipase G, endothelial type)
- CETP (cholesteryl ester transfer protein)
- PNPLA4 (patatin like domain 4, phospholipase and triacylglycerol lipase)
- APOB (apolipoprotein B)
- PNLIP (pancreatic lipase)
- LIPA (lipase A, lysosomal acid type)
- LPL (lipoprotein lipase)
